# brimonidine

Organism: Homo sapiens
Source: DSigDB
Evidence: ChEMBL activity

Targets (5):
- ADRA2A (adrenoceptor alpha 2A)
- ALDH1A1 (aldehyde dehydrogenase 1 family member A1): Potency 15848.9 nM
- EHMT2 (euchromatic histone lysine methyltransferase 2): Potency 18887.6 nM; Potency 15848.9 nM
- HPGD (15-hydroxyprostaglandin dehydrogenase): Potency 22387.2 nM
- KDM4E (lysine demethylase 4E): Potency 19952.6 nM
